# up PTP1B KO EGF vs basal MEF (Mouse) [18515860]

Organism: Mus musculus
Source: Enrichr library SILAC Phosphoproteomics
Set type: proteins whose phosphorylation changes after a perturbation
Resource: http://amp.pharm.mssm.edu/lib/keacommandline.jsp

Genes (65):
- Adgrl2 (adhesion G protein-coupled receptor L2)
- Ankrd13a (ankyrin repeat domain 13a)
- Anks1 (ankyrin repeat and SAM domain containing 1)
- Arhgap5 (Rho GTPase activating protein 5)
- Dok1 (docking protein 1)
- Cbl (Cbl proto-oncogene)
- Ctnnd1 (catenin delta 1)
- Cttn (cortactin)
- Cyld (CYLD lysine 63 deubiquitinase)
- Dab2 (disabled 2, mitogen-responsive phosphoprotein)
- Ddr2 (discoidin domain receptor family, member 2)
- Egfr (epidermal growth factor receptor)
- Epha4 (Eph receptor A4)
- Ephb2 (Eph receptor B2)
- Ephb3 (Eph receptor B3)
- Epn2 (epsin 2)
- Erbb2 (erb-b2 receptor tyrosine kinase 2)
- Fer (FER tyrosine kinase)
- Fyn (Fyn proto-oncogene, Src family tyrosine kinase)
- Gab1 (growth factor receptor bound protein 2-associated protein 1)
- Gab2 (growth factor receptor bound protein 2-associated protein 2)
- Garem1 (GRB2 associated regulator of MAPK1 subtype 1)
- Git1 (GIT ArfGAP 1)
- Git2 (GIT ArfGAP 2)
- Gja1 (gap junction protein, alpha 1)
- Grb2 (growth factor receptor bound protein 2)
- Hgs (HGF-regulated tyrosine kinase substrate)
- Ifitm3 (interferon induced transmembrane protein 3)
- Inppl1 (inositol polyphosphate phosphatase-like 1)
- Itsn2 (intersectin 2)
- Kirrel1 (kirre like nephrin family adhesion molecule 1)
- Lpp (LIM domain containing preferred translocation partner in lipoma)
- Mapk1 (mitogen-activated protein kinase 1)
- Mapk14 (mitogen-activated protein kinase 14)
- Mapk3 (mitogen-activated protein kinase 3)
- Mapk7 (mitogen-activated protein kinase 7)
- Megf10 (multiple EGF-like-domains 10)
- Nectin2 (nectin cell adhesion molecule 2)
- Pard3 (par-3 family cell polarity regulator)
- Pdgfa (platelet derived growth factor, alpha)
- Pdgfrb (platelet derived growth factor receptor, beta polypeptide)
- Peak1 (pseudopodium-enriched atypical kinase 1)
- Pik3ca (phosphatidylinositol-4,5-bisphosphate 3-kinase catalytic subunit alpha)
- Pik3r1 (phosphoinositide-3-kinase regulatory subunit 1)
- Pik3r2 (phosphoinositide-3-kinase regulatory subunit 2)
- Plcg1 (phospholipase C, gamma 1)
- Ptk2 (PTK2 protein tyrosine kinase 2)
- Ptpn11 (protein tyrosine phosphatase, non-receptor type 11)
- Tns1 (tensin 1)
- RAB1
- Sh3pxd2a (SH3 and PX domains 2A)
- Shank2 (SH3 and multiple ankyrin repeat domains 2)
- Shb (src homology 2 domain-containing transforming protein B)
- Shc1 (src homology 2 domain-containing transforming protein C1)
- Slc12a4 (solute carrier family 12, member 4)
- Slc38a2 (solute carrier family 38, member 2)
- Spred2 (sprouty-related EVH1 domain containing 2)
- Spry1 (sprouty RTK signaling antagonist 1)
- Tjp1 (tight junction protein 1)
- Tnk2 (tyrosine kinase, non-receptor, 2)
- Tns2 (tensin 2)
- Tns3 (tensin 3)
- Tom1 (target of myb1 trafficking protein)
- Vav3 (vav guanine nucleotide exchange factor 3)
- Zdhhc8 (zinc finger, DHHC domain containing 8)

Study: PMID:18515860
